H3K4me3_Mobilized CD34 Primary Cells (part 3 of 3)
Homo sapiens, Harmonizome dataset Roadmap Epigenomics Histone Modification Site Profiles

Set type: histone modification site profile
Association: gene-histone modification site profile associations by modification of histone near gene in cell or tissue
Measurement: histone DNA-binding by ChIP-seq

Genes, continued:
RAB11FIP2, RAB11FIP4, RAB11FIP5, RAB15, RAB1B, RAB20, RAB23, RAB24, RAB26, RAB27A, RAB28, RAB2B, RAB30, RAB35, RAB36, RAB38, RAB39A, RAB3B, RAB3C, RAB3IL1, RAB40B, RAB40C, RAB4B, RAB4B-EGLN2, RAB5A,
RAB5C, RAB6B, RAB6D, RAB9A, RAB9B, RABEP2, RABEPK, RABGAP1L, RABGEF1, RABL2B, RABL3, RAC3, RAD1, RAD17, RAD18, RAD21L1, RAD51, RAD51AP1, RAD51AP2, RAD51D, RAD54B, RAD54L, RAD9A, RAET1E, RAET1G,
RAET1K, RAET1L, RALGAPB, RALGPS1, RALY, RALYL, RAMAC, RAMP1, RAMP2, RAMP3, RANBP1, RANBP10, RANBP2, RANBP3, RANBP3L, RANBP6, RANGAP1, RAP1GAP, RAP1GAP2, RAP1GDS1, RAP2A, RAP2B, RAPGEF3, RAPGEF4, RAPGEF5,
RAPGEFL1, RAPH1, RARB, RARG, RARRES1, RARRES2, RARS2, RASA1, RASA2, RASA4, RASA4CP, RASGEF1A, RASGEF1C, RASGRF1, RASGRF2, RASGRP1, RASGRP4, RASL10B, RASL11B, RASL12, RASSF10, RASSF4, RASSF5, RASSF7, RASSF8,
RAX, RB1CC1, RBAK, RBAK-RBAKDN, RBBP4, RBBP5, RBBP7, RBBP8, RBFA, RBFOX2, RBKS, RBL1, RBM10, RBM11, RBM12B-AS1, RBM15, RBM18, RBM19, RBM20, RBM24, RBM28, RBM34, RBM38, RBM39, RBM41,
RBM42, RBM43, RBM47, RBM48, RBM7, RBM8A, RBMS3, RBMX2, RBMXL1, RBP1, RBP4, RBP7, RBPMS2, RBSN, RCAN1, RCAN3, RCAN3AS, RCBTB1, RCC1L, RCE1, RCL1, RCN2, RCN3, RCOR1, RCOR3,
RDH10, RDH11, RDH13, RDH14, RDM1, RDX, RECQL, RECQL4, RECQL5, REEP1, REEP2, REEP5, RELA, RELL1, RELL2, RELN, REM1, RENBP, RER1, RERG, RET, RETREG1, RETREG2, RETREG3, RETSAT,
REV1, REV3L, REX1BD, RFC1, RFC2, RFC4, RFC5, RFFL, RFK, RFNG, RFPL2, RFT1, RFTN1, RFWD3, RFX1, RFX3, RFX5, RFX6, RFX7, RFX8, RFXANK, RGMA, RGS1, RGS10, RGS16,
RGS2, RGS22, RGS3, RGS5, RGS7, RGS7BP, RGS9, RHBDD1, RHBDL3, RHBG, RHCG, RHEBL1, RHNO1, RHOB, RHOBTB1, RHOBTB3, RHOD, RHOJ, RHOT1, RHOV, RHPN1, RHPN2, RIBC2, RIC1, RIC3,
RIC8B, RIGI, RILPL1, RIMKLA, RIMOC1, RIMS1, RIMS2, RIMS3, RIMS4, RING1, RINL, RIOK1, RIOK2, RIOX2, RIPK2, RIPK3, RIPK4, RIPOR2, RIPPLY3, RIT1, RITA1, RLN1, RLN2, RMDN3, RMI2,
RMND5B, RMP64, RMRP, RNASE2CP, RNASEH1, RNASET2, RND2, RNF103-CHMP3, RNF113A, RNF115, RNF121, RNF138P1, RNF139, RNF167, RNF169, RNF175, RNF180, RNF181, RNF187, RNF20, RNF207, RNF212, RNF214, RNF217-AS1, RNF25,
RNF31, RNF32, RNF32-DT, RNF34, RNF43, RNGTT, RNLS, RNMT, RNPC3, RNPEP, RNPS1, RNU11, RNU4ATAC, RNU6ATAC, RO60, ROBO4, ROCK1P1, ROMO1, ROPN1L, ROR2, RPA1, RPA2, RPAIN, RPAP1, RPAP2,
RPAP3, RPE, RPF2, RPGRIP1L, RPH3AL, RPIA, RPL12, RPL15, RPL23AP53, RPL23AP7, RPL23AP82, RPL24, RPL26L1, RPL27, RPL28, RPL30, RPL37A, RPL39L, RPL4, RPL7L1, RPL9, RPLP0, RPN2, RPP25L, RPP30,
RPP40, RPPH1, RPRD1B, RPRML, RPS12, RPS13, RPS2, RPS21, RPS23, RPS25, RPS27L, RPS28, RPS5, RPS6KA1, RPS6KA5, RPS6KA6, RPS6KB1, RPSAP52, RPUSD1, RPUSD3, RPUSD4, RRAGC, RRAGD, RRM2B, RRN3,
RRN3P2, RRN3P3, RRP15, RRP7A, RRP7BP, RRP8, RRP9, RSBN1L, RSF1, RSKR, RSL1D1, RSPH1, RSPH14, RSPH3, RSPH4A, RSPH6A, RSPO1, RSPO3, RSPO4, RSPRY1, RSU1, RTCA, RTF1, RTF2, RTKN2,
RTL10, RTL5, RTL6, RTL8A, RTN1, RTN4IP1, RTN4R, RTTN, RUFY2, RUFY4, RUNDC1, RUNDC3A, RUNDC3B, RUSC1, RUSC1-AS1, RUSF1, RUVBL1, RUVBL2, RWDD2A, RWDD3, RWDD4, RXFP3, RXRA, RXRG, RXYLT1,
RYR2, RYR3, S100A8, S100A9, S100PBP, S1PR3, S1PR5, SAAL1, SACK1A, SACK1B, SACK1F, SACK1H, SACS, SAFB, SAFB2, SALL2, SALL3, SAMD12, SAMD8, SAMM50, SAMTOR, SANBR, SAP18, SAP30BP, SAP30L,
SAR1B, SARM1, SARNP, SARS2, SART3, SASH1, SASS6, SAT1, SAT2, SATB2, SAXO2, SAYSD1, SBDSP1, SBF2, SBK1, SBSPON, SC5D, SCAF4, SCAF8, SCAMP1, SCAMP3, SCAMP4, SCAND3, SCAP, SCARA3,
SCARNA16, SCD5, SCFD1, SCG3, SCG5, SCGN, SCIN, SCLY, SCMH1, SCML2, SCN1B, SCN3A, SCN3B, SCN4B, SCN5A, SCN8A, SCN9A, SCNM1, SCNN1G, SCO1, SCO2, SCPEP1, SCRIB, SCRN3, SCRT2,
SCTR, SCUBE1, SCUBE2, SCUBE3, SCYL2, SCYL3, SDC3, SDF2, SDF2L1, SDF4, SDHAF2, SDHAF4, SDHAP1, SDHAP2, SDHAP3, SDHD, SDK1, SDK2, SDR39U1, SDR42E1, SDS, SDSL, SEC11A, SEC11C, SEC14L2,
SEC14L5, SEC16A, SEC22A, SEC22C, SEC23A, SEC23IP, SEC24A, SEC24B, SEC24C, SEC24D, SEC61A2, SEC61B, SEC61G, SECISBP2L, SECTM1, SEH1L, SEL1L, SELENOF, SELENOI, SELENOM, SELENON, SELENOO, SELENOS, SELENOW, SELPLG,
SEM1, SEMA3A, SEMA3C, SEMA3F, SEMA3G, SEMA4B, SEMA5A, SEMA5B, SEMA6A, SEMA6B, SEMA7A, SENP1, SENP2, SEPHS1, SEPSECS, SEPTIN1, SEPTIN10, SEPTIN11, SEPTIN3, SEPTIN5, SEPTIN7, SEPTIN7P2, SEPTIN7P9, SEPTIN9, SERAC1,
SERF2, SERGEF, SERHL, SERHL2, SERINC1, SERINC5, SERP1, SERP2, SERPINE2, SERTAD2, SERTM1, SERTM2, SESN1, SESTD1, SETBP1, SETD2, SETD3, SETD5, SETD6, SETDB1, SETDB2, SEZ6, SEZ6L, SF3A1, SF3A2,
SF3B2, SF3B3, SF3B5, SF3B6, SFMBT1, SFR1, SFRP1, SFRP5, SFT2D1, SFT2D2, SFXN2, SFXN4, SGCB, SGF29, SGIP1, SGK1, SGMS1, SGO1, SGO2, SGPP2, SGSM1, SGTB, SH2B1, SH2D2A, SH2D3A,
SH2D4A, SH2D5, SH3BGRL2, SH3GL2, SH3GL3, SH3KBP1, SH3PXD2A, SH3PXD2B, SH3RF1, SH3RF2, SH3RF3, SHARPIN, SHBG, SHC1, SHC4, SHCBP1, SHE, SHH, SHISA2, SHISA3, SHISA4, SHISA5, SHISA8, SHISAL2A, SHMT1,
SHOC2, SHOX, SHPK, SHPRH, SHQ1, SHROOM2, SHROOM3, SHROOM4, SIAH1, SIDT2, SIGLEC12, SIGLEC14, SIGLEC17P, SIGLEC5, SIGLEC6, SIGMAR1, SIK1, SIKE1, SIM2, SIMC1, SIPA1L3, SIRAL1, SIRPB1, SIRPB2, SIRT2,
SIRT5, SIRT6, SIRT7, SIVA1, SIX2, SIX3, SIX5, SIX6, SKA1, SKA3, SKAP2, SKIC3, SKIC8, SKIL, SKP2, SLA2, SLAIN1, SLAMF1, SLBP, SLC10A3, SLC10A7, SLC12A2, SLC12A4, SLC12A8, SLC12A9,
SLC13A5, SLC15A3, SLC16A1, SLC16A10, SLC16A12, SLC16A13, SLC16A2, SLC16A6, SLC16A9, SLC17A5, SLC18A2, SLC18A3, SLC18B1, SLC19A1, SLC19A3, SLC1A1, SLC20A1, SLC20A2, SLC22A15, SLC22A20P, SLC22A23, SLC22A3, SLC24A3, SLC25A1, SLC25A11,
SLC25A12, SLC25A13, SLC25A14, SLC25A15, SLC25A16, SLC25A19, SLC25A21, SLC25A23, SLC25A24, SLC25A25, SLC25A27, SLC25A29, SLC25A32, SLC25A4, SLC25A40, SLC25A43, SLC25A44, SLC25A45, SLC25A46, SLC25A5-AS1, SLC25A53, SLC25A6, SLC26A10P, SLC26A2, SLC26A5,
SLC26A6, SLC26A7, SLC26A8, SLC27A1, SLC27A2, SLC27A4, SLC27A6, SLC29A1, SLC29A2, SLC2A12, SLC2A14, SLC2A4, SLC2A8, SLC30A1, SLC30A10, SLC30A2, SLC30A4, SLC30A6, SLC30A9, SLC31A2, SLC32A1, SLC33A2, SLC34A2, SLC35A1, SLC35A3,
SLC35A4, SLC35B1, SLC35B3, SLC35B4, SLC35D2, SLC35D3, SLC35D4, SLC35E1, SLC35E2A, SLC35E2B, SLC35E4, SLC35F1, SLC35F2, SLC35F3, SLC35F4, SLC35F6, SLC35G1, SLC35G2, SLC35H1, SLC36A4, SLC37A2, SLC38A10, SLC38A11, SLC38A12, SLC38A3,
SLC38A4, SLC38A7, SLC38A9, SLC39A1, SLC39A13, SLC39A14, SLC39A6, SLC41A1, SLC43A2, SLC44A1, SLC44A3, SLC46A1, SLC46A2, SLC46A3, SLC47A1, SLC49A3, SLC49A4, SLC4A11, SLC4A1AP, SLC4A3, SLC4A4, SLC4A8, SLC52A2, SLC52A3, SLC5A6,
SLC5A7, SLC60A1, SLC60A2, SLC66A1, SLC66A1LP, SLC66A3, SLC67A2, SLC68A1, SLC6A1, SLC6A11, SLC6A17, SLC6A20, SLC6A3, SLC6A4, SLC6A7, SLC6A8, SLC71A2, SLC71A3P, SLC75A1, SLC7A1, SLC7A11, SLC7A2, SLC7A3, SLC7A4, SLC7A6OS,
SLC7A7, SLC8A2, SLC8A3, SLC8B1, SLC9A1, SLC9A2, SLC9A6, SLC9A7P1, SLC9A8, SLC9B1, SLC9D1, SLCO2A1, SLCO3A1, SLCO4A1, SLCO4C1, SLEAR, SLF1, SLFN12, SLFN12L, SLFN13, SLFN5, SLIRP, SLIRP-OT1, SLIT1, SLIT3,
SLITRK3, SLITRK5, SLMAP, SLMO2-ATP5E, SLX4, SMAD6, SMAD7, SMAGP, SMARCAL1, SMARCD1, SMARCD3, SMARCE1, SMC1B, SMC2, SMC3, SMC5, SMCHD1, SMCO4, SMCR8, SMG1, SMG7, SMG7-AS1, SMG9, SMIM10, SMIM10L2A,
SMIM10L2B, SMIM11, SMIM13, SMIM15, SMIM20, SMIM26, SMIM29, SMIM43, SMIM7, SMIM8, SMNDC1, SMO, SMOC2, SMPD1, SMPD3, SMPDL3B, SMTN, SMTNL2, SMUG1, SMURF1, SMYD2, SMYD4, SMYD5, SNAI1, SNAI2,
SNAP23, SNAP25, SNAP29, SNCB, SNED1, SNF8, SNHG1, SNHG10, SNHG15, SNHG9, SNORA13, SNORA14B, SNORA16A, SNORA21, SNORA24, SNORA26, SNORA50C, SNORA57, SNORA78, SNORA7A, SNORA9, SNORD116-23, SNORD12B, SNORD2, SNORD25,
SNORD26, SNORD27, SNORD45A, SNORD46, SNORD49A, SNORD50A, SNORD50B, SNORD54, SNORD58B, SNORD59A, SNORD60, SNORD68, SNORD74, SNPH, SNRNP200, SNRNP25, SNRNP40, SNRPA1, SNRPB, SNRPC, SNRPD2, SNRPD3, SNRPE, SNRPF, SNRPG,
SNTA1, SNTB2, SNTG2, SNW1, SNX1, SNX13, SNX14, SNX17, SNX19, SNX21, SNX22, SNX24, SNX25, SNX29, SNX30, SNX31, SNX32, SNX4, SNX5, SNX6, SNX8, SOBP, SOCS1, SOCS4, SOD2,
SON, SORBS1, SORCS1, SORCS2, SORCS3, SORD, SORL1, SORT1, SOS2, SOSTDC1, SOWAHA, SOWAHB, SOWAHC, SOWAHD, SOX11, SOX14, SOX21, SOX30, SOX5, SOX7, SP140L, SP2, SP4, SP5, SP7,
SP8, SPA17, SPACA9, SPAG16, SPAG17, SPAG5, SPAG5-AS1, SPAG6, SPAG7, SPAG8, SPAG9, SPAST, SPATA13, SPATA2, SPATA24, SPATA32, SPATA33, SPATA4, SPATA6L, SPATA7, SPATC1, SPATC1L, SPATS1, SPC24, SPC25,
SPCS1, SPDYA, SPECC1, SPEF2, SPEG, SPESP1, SPG21, SPHK2, SPICE1, SPIDR, SPIN2B, SPIN3, SPINK4, SPIRE1, SPIRE2, SPMIP4, SPNS1, SPNS3, SPOCK3, SPOUT1, SPP1, SPR, SPRED1, SPRING1, SPRTN,
SPRY2, SPRY3, SPRY4, SPRYD3, SPRYD7, SPSB2, SPSB3, SPSB4, SPTAN1, SPTLC1, SPTSSB, SPTY2D1, SQOR, SRBD1, SRD5A1, SREBF1, SREBF2, SREK1IP1, SRFBP1, SRM, SRP14, SRP54, SRP72, SRPRA, SRRM1,
SRRM3, SRSF11, SRSF12, SRSF6, SRXN1, SS18, SSBP1, SSBP3, SSH1, SSH2, SSNA1, SSR1, SSR2, SSR3, SSRP1, SSTR4, SSU72, SSX2IP, ST13, ST14, ST20, ST20-MTHFS, ST3GAL2, ST3GAL3, ST3GAL4,
ST3GAL6, ST6GALNAC2, ST6GALNAC3, ST6GALNAC4, ST7-AS1, ST7L, ST8SIA1, STAC, STAC2, STAG3L3, STAG3L4, STAM2, STAP1, STAR, STARD10, STARD13, STARD4, STARD5, STARD8, STAT2, STAT3, STAT6, STAU2, STBD1, STC1,
STEAP1, STEAP1B, STEAP2, STEAP4, STEEP1, STIL, STIM2, STIP1, STK11IP, STK25, STK32B, STK32C, STK33, STK36, STK39, STK40, STMN3, STMP1, STOML3, STON1, STON2, STOX1, STPG2, STRA13, STRADB,
STRBP, STRIP1, STRIP2, STRN, STT3A, STX11, STX12, STX16, STX16-NPEPL1, STX17, STX18, STX1A, STX1B, STX2, STX4, STX8, STXBP2, STXBP4, STXBP6, STYX, STYXL1, SUCLA2, SUCNR1, SUCO, SUFU,
SUGP1, SUGP2, SUGT1, SUGT1P1, SULF2, SULT1A1, SULT1B1, SULT4A1, SUMF1, SUMO1, SUMO3, SUN2, SUOX, SUPT16H, SUPT3H, SUPT4H1, SUPT6H, SUPT7L, SUPV3L1, SURF1, SURF2, SUSD4, SUV39H1, SUV39H2, SV2B,
SV2C, SVEP1, SVIL, SVOP, SWAP70, SWI5, SWSAP1, SWT1, SYBU, SYCE2, SYCN, SYDE1, SYDE2, SYF2, SYMPK, SYN2, SYN3, SYNC, SYNDIG1L, SYNGR1, SYNJ1, SYNJ2, SYNJ2BP, SYNJ2BP-COX16, SYNPO2,
SYNRG, SYP, SYS1, SYS1-DBNDD2, SYT1, SYT10, SYT13, SYT14, SYT15, SYT17, SYT2, SYT3, SYT6, SYT7, SYT9, SYTL2, SYTL3, SYVN1, SZT2, TAB1, TAB3, TAC1, TACR3, TACSTD2, TADA2A,
TADA2B, TADA3, TAF1, TAF10, TAF12, TAF13, TAF1A, TAF2, TAF3, TAF4, TAF5L, TAF6L, TAF9, TAF9B, TAFA4, TAFA5, TAGLN, TAL1, TAMALIN, TANGO6, TAOK1, TAPBPL, TARDBP, TARS1, TARS2,
TARS3, TASOR, TASP1, TATDN1, TATDN3, TAX1BP3, TBATA, TBC1D14, TBC1D16, TBC1D17, TBC1D19, TBC1D2, TBC1D20, TBC1D22A, TBC1D24, TBC1D30, TBC1D32, TBC1D4, TBC1D7, TBC1D8, TBC1D8B, TBC1D9, TBC1D9B, TBCB, TBCD,
TBCE, TBCEL, TBCK, TBK1, TBL1X, TBL1Y, TBL2, TBPL2, TBX1, TBX18, TBX2, TBX20, TBX21, TBX3, TBX6, TBXA2R, TBXT, TCAF2, TCEA1, TCEA3, TCEAL2, TCEAL3, TCEAL4, TCEAL5, TCEAL8,
TCEANC, TCEANC2, TCERG1L, TCF24, TCF7, TCIRG1, TCOF1, TCP1, TCP11L2, TDG, TDP1, TDP2, TDRD10, TDRD7, TDRKH, TDRP, TEAD1, TEAD4, TEC, TECPR1, TECPR2, TECR, TEDC2, TEF, TEFM,
TEKT1, TEKT2, TEKT3, TEKTL1, TELO2, TEN1, TEN1-CDK3, TENM4, TENT4A, TENT5B, TENT5D, TEP1, TEPSIN, TERT, TESC, TESK1, TEX10, TEX264, TEX9, TF, TFAM, TFAP2C, TFAP2E, TFAP4, TFB1M,
TFCP2L1, TFIP11, TFPI2, TFPT, TFR2, TGFA, TGFB1I1, TGFBI, TGFBR2, TGIF1, TGIF2-RAB5IF, TGM2, TGS1, THADA, THAP1, THAP10, THAP12, THAP2, THAP4, THAP5, THAP7, THAP7-AS1, THAP8, THBD, THBS1,
THBS4, THEM4, THNSL1, THNSL2, THOC1, THOC3, THOC5, THOC7, THRAP3, THRB, THSD1P1, THSD7A, THUMPD2, THUMPD3, THYN1, TIAM1, TICAM1, TICAM2, TICRR, TIE1, TIFA, TIGAR, TIGD1, TIGD3, TIGD5,
TIGD6, TIGD7, TIMELESS, TIMM10, TIMM10B, TIMM17A, TIMM17B, TIMM21, TIMM23, TIMM29, TIMM44, TIMM8B, TIMM9, TIMMDC1, TINAGL1, TINF2, TIPARP-AS1, TIPIN, TIRAP, TJAP1, TJP1, TK1, TKFC, TLCD2, TLCD3A,
TLCD4-RWDD3, TLE1, TLE2, TLE3, TLK2, TLL2, TLNRD1, TLR1, TLR3, TLR5, TLR6, TLX1, TLX1NB, TM2D2, TM2D3, TM6SF2, TM9SF1, TM9SF3, TMC5, TMC7, TMC8, TMCC3, TMCO1, TMCO4, TMED1,
TMED10, TMED2, TMED4, TMED9, TMEFF1, TMEM101, TMEM106B, TMEM106C, TMEM107, TMEM108, TMEM116, TMEM117, TMEM120A, TMEM120B, TMEM121B, TMEM126A, TMEM126B, TMEM127, TMEM128, TMEM130, TMEM132C, TMEM132E, TMEM134, TMEM140, TMEM141,
TMEM143, TMEM144, TMEM147, TMEM14B, TMEM150A, TMEM150B, TMEM150C, TMEM156, TMEM161A, TMEM161B, TMEM167A, TMEM169, TMEM17, TMEM170B, TMEM171, TMEM176A, TMEM177, TMEM179, TMEM179B, TMEM18, TMEM183A, TMEM183BP, TMEM184B, TMEM184C, TMEM185A,
TMEM185B, TMEM186, TMEM192, TMEM198, TMEM198B, TMEM203, TMEM208, TMEM209, TMEM214, TMEM215, TMEM219, TMEM220, TMEM221, TMEM223, TMEM229B, TMEM230, TMEM232, TMEM234, TMEM237, TMEM240, TMEM250, TMEM255B, TMEM256, TMEM256-PLSCR3, TMEM258,
TMEM266, TMEM267, TMEM272, TMEM35A, TMEM35B, TMEM37, TMEM38B, TMEM39B, TMEM42, TMEM43, TMEM44, TMEM45A, TMEM45B, TMEM50A, TMEM50B, TMEM52, TMEM54, TMEM59, TMEM59L, TMEM60, TMEM61, TMEM63B, TMEM63C, TMEM67, TMEM68,
TMEM71, TMEM74, TMEM79, TMEM86A, TMEM87A, TMEM87B, TMEM8B, TMEM9, TMEM94, TMEM97, TMEM9B, TMIGD2, TMOD2, TMPPE, TMPRSS12, TMPRSS2, TMSB15A, TMSB15B, TMT1B, TMTC2, TMTC3, TMTC4, TMUB2, TMX1, TMX2,
TMX2-CTNND1, TMX4, TNC, TNFAIP1, TNFRSF11A, TNFRSF11B, TNFRSF14, TNFRSF18, TNFRSF25, TNFRSF6B, TNFSF12, TNFSF12-TNFSF13, TNFSF15, TNIK, TNK1, TNKS2, TNPO3, TNRC6A, TNRC6B, TNS1, TNS2, TOB2, TOLLIP, TOM1L1, TOM1L2,
TOMM20L, TOMM22, TOMM40, TOMM7, TOMM70, TONSL, TOP1MT, TOP2A, TOP2B, TOP3A, TOP3B, TOP6BL, TOPBP1, TOPORS, TOR3A, TOR4A, TOX, TOX2, TOX4, TP53, TP53INP2, TP53TG1, TPCN1, TPD52, TPD52L2,
TPGS1, TPGS2, TPM1, TPM3, TPMT, TPPP, TPPP3, TPR, TPRG1L, TPRN, TPTE2P1, TPTEP1, TRABD, TRADD, TRAF3IP2, TRAIP, TRAK2, TRAM1L1, TRAP1, TRAPPC1, TRAPPC11, TRAPPC13, TRAPPC2, TRAPPC2B, TRAPPC2L,
TRAPPC3, TRAPPC4, TRAPPC5, TRAPPC6A, TRAPPC8, TREML2, TRERF1, TRHDE, TRIAP1, TRIM13, TRIM14, TRIM17, TRIM2, TRIM21, TRIM23, TRIM25, TRIM32, TRIM33, TRIM35, TRIM37, TRIM38, TRIM44, TRIM45, TRIM52, TRIM56,
TRIM59, TRIM6-TRIM34, TRIM61, TRIM62, TRIM71, TRIOBP, TRIP11, TRIP12, TRIP13, TRIP6, TRMO, TRMT10A, TRMT10B, TRMT10C, TRMT11, TRMT112, TRMT13, TRMT1L, TRMT2A, TRMT6, TRMT61B, TRMU, TRNAU1AP, TRNP1, TROAP,
TRPA1, TRPC1, TRPC2, TRPC4, TRPM3, TRPM7, TRPT1, TRPV4, TSC1, TSC2, TSC22D1, TSC22D3, TSEN15, TSEN54, TSFM, TSG101, TSHR, TSHZ1, TSHZ2, TSKU, TSLIG2, TSLIG3A, TSLIG3C, TSN, TSNARE1,
TSPAN11, TSPAN15, TSPAN19, TSPAN6, TSPAN7, TSPAN9, TSPYL2, TSPYL3, TSPYL4, TSPYL5, TSR3, TSSK3, TSSK6, TST, TSTD2, TTBK2, TTC12, TTC13, TTC21A, TTC22, TTC23, TTC23L, TTC27, TTC28, TTC28-AS1,
TTC29, TTC3, TTC34, TTC38, TTC39A, TTC5, TTC8, TTI1, TTK, TTLL1, TTLL10, TTLL12, TTLL13, TTLL3, TTLL5, TTLL6, TTLL7, TTLL9, TTPA, TTPAL, TTYH2, TUBA1A, TUBA1B, TUBA4A, TUBA8,
TUBB2A, TUBB4A, TUBB6, TUBBP5, TUBE1, TUBG1, TUBG2, TUBGCP4, TUBGCP5, TUFM, TUFT1, TUG1, TULP3, TUT1, TUT4, TVP23B, TVP23C, TVP23C-CDRT4, TWF1, TWIST1, TWIST2, TWNK, TWSG1, TXLNB, TXLNG,
TXN2, TXNDC16, TXNDC17, TXNL1, TYK2, TYMSOS, TYRO3, TYW2, TYW3, TYW5, U2AF1, U2AF1L4, U2SURP, UACA, UAP1, UBA6, UBAC1, UBALD1, UBALD2, UBAP1, UBAP2L, UBASH3A, UBE2C, UBE2D3, UBE2D4,
UBE2E2, UBE2G2, UBE2J2, UBE2Q2P1, UBE2V1, UBE2V2, UBE3B, UBE4A, UBFD1, UBL4A, UBL5, UBL7, UBLCP1, UBN1, UBR1, UBR4, UBR7, UBTD1, UBTD2, UBXN1, UBXN10, UBXN2A, UBXN2B, UBXN8, UCHL3,
UCHL5, UCKL1, UCP1, UEVLD, UFD1, UFL1, UFM1, UFSP2, UGCG, UGDH, UGGT1, UGGT2, ULBP2, ULBP3, ULK3, ULK4, UMODL1, UNC119, UNC13A, UNC13B, UNC50, UNC5A, UNC5B, UNC5C, UNC80,
UNK, UPF3A, UPF3B, UPK3A, UQCC1, UQCC2, UQCR10, UQCR11, UQCRQ, URB1, URB1-DT, URB2, URGCP, URGCP-MRPS24, UROD, UROS, USE1, USF1, USH1C, USO1, USP13, USP18, USP2, USP20, USP27X,
USP28, USP31, USP32, USP34, USP35, USP4, USP42, USP43, USP45, USP46, USP49, USP5, USP51, USP53, USPL1, UTP14A, UTP18, UTP20, UTP3, UTP4, UTP6, UVSSA, UXS1, UXT, VAMP1,
VAMP2, VAMP3, VAMP7, VANGL2, VASH1, VASN, VAT1L, VAV2, VAX2, VCF1, VCF2, VCPKMT, VEGFC, VEZF1, VEZT, VGF, VGLL2, VGLL3, VIPAS39, VIPR2, VIRMA, VKORC1, VMA12, VMA21, VMP1,
VNN1, VNN2, VOPP1, VPS11, VPS13B, VPS13C, VPS16, VPS18, VPS25, VPS26B, VPS26C, VPS28, VPS33A, VPS33B, VPS35, VPS35L, VPS37A, VPS37C, VPS37D, VPS39, VPS45, VPS4A, VPS4B, VPS50, VPS53,
VPS54, VRK2, VRK3, VSIG10, VSTM1, VSTM2B, VSTM2L, VSTM4, VSTM5, VTA1, VTI1A, VTI1B, VTRNA1-3, VTRNA2-1, VWA1, VWA2, VWA3B, VWA8, VWF, WARS1, WARS2, WASF3, WASHC2A, WASHC2C, WASHC5,
WBP1, WBP11, WBP2, WBP2NL, WDFY3, WDFY3-AS2, WDFY4, WDHD1, WDPCP, WDR1, WDR12, WDR13, WDR17, WDR18, WDR19, WDR25, WDR26, WDR27, WDR3, WDR33, WDR35, WDR37, WDR38, WDR4, WDR45,
WDR49, WDR5, WDR53, WDR54, WDR55, WDR5B, WDR6, WDR62, WDR72, WDR73, WDR74, WDR75, WDR77, WDR81, WDR83OS, WDR86, WDR89, WDR90, WDR91, WDR93, WDSUB1, WFDC1, WFDC10A, WFS1, WHAMMP2,
WHAMMP3, WHRN, WIF1, WIPF1, WIPF2, WIPI1, WIZ, WNK1, WNK3, WNT10A, WNT10B, WNT3A, WNT4, WNT5A, WNT6, WNT9B, WRN, WSB2, WSCD1, WSCD2, WT1, WT1-AS, WTIP, WWC1, WWC2,
WWC2-AS2, WWC3, WWTR1-AS1, XAB2, XK, XKR4, XKR7, XKR8, XKRX, XPC, XPNPEP1, XPO4, XPO5, XPO6, XPOT, XRCC1, XRCC2, XRCC3, XRCC4, XRCC5, XRCC6, XTBD1, XXYLT1, XYLB, XYLT2,
YAE1, YAF2, YAP1, YARS1, YBX2, YBX3P1, YES1, YIF1A, YIPF1, YIPF2, YIPF3, YIPF4, YIPF5, YJU2, YJU2B, YPEL1, YPEL2, YRDC, YTHDF1, YTHDF3, YWHAH-AS1, YY1, ZBBX, ZBED11, ZBED3,
ZBED5, ZBED8, ZBED8L, ZBTB17, ZBTB2, ZBTB20, ZBTB21, ZBTB24, ZBTB26, ZBTB35, ZBTB37, ZBTB41, ZBTB42, ZBTB44, ZBTB45, ZBTB47, ZBTB48, ZBTB49, ZBTB5, ZBTB6, ZBTB8B, ZC2HC1A, ZC2HC1C, ZC3H12C, ZC3H12D,
ZC3H15, ZC3H18, ZC3H3, ZC3H7A, ZC3HC1, ZCCHC10, ZCCHC14, ZCCHC17, ZCCHC18, ZDBF2, ZDHHC1, ZDHHC12, ZDHHC14, ZDHHC15, ZDHHC16, ZDHHC17, ZDHHC2, ZDHHC20, ZDHHC21, ZDHHC23, ZDHHC3, ZDHHC4, ZDHHC5, ZDHHC6, ZDHHC7,
ZDHHC8, ZDHHC8BP, ZDHHC9, ZER1, ZFAND3, ZFAND4, ZFAT, ZFC3H1, ZFP14, ZFP28, ZFP3, ZFP30, ZFP37, ZFP41, ZFP62, ZFP64, ZFP69, ZFP69B, ZFP90, ZFPL1, ZFPM2, ZFTA, ZFYVE1, ZFYVE16, ZFYVE19,
ZFYVE21, ZFYVE9, ZG16B, ZGRF1, ZHX2, ZIC2, ZIC3, ZIK1, ZKSCAN2, ZKSCAN8, ZMAT3, ZMAT4, ZMPSTE24, ZMYM2, ZMYM5, ZMYND10, ZMYND12, ZMYND19, ZNF10, ZNF112, ZNF114, ZNF121, ZNF132, ZNF133, ZNF134,
ZNF14, ZNF140, ZNF141, ZNF142, ZNF143, ZNF148, ZNF155, ZNF160, ZNF165, ZNF169, ZNF174, ZNF177, ZNF18, ZNF180, ZNF181, ZNF182, ZNF189, ZNF197, ZNF20, ZNF202, ZNF204P, ZNF208, ZNF212, ZNF213, ZNF214,
ZNF223, ZNF225, ZNF226, ZNF229, ZNF23, ZNF230, ZNF232, ZNF235, ZNF239, ZNF24, ZNF248, ZNF25, ZNF250, ZNF251, ZNF252P, ZNF252P-AS1, ZNF260, ZNF263, ZNF266, ZNF268, ZNF271P, ZNF274, ZNF28, ZNF284, ZNF285,
ZNF286A, ZNF286B, ZNF287, ZNF3, ZNF300, ZNF300P1, ZNF302, ZNF318, ZNF32, ZNF322, ZNF324B, ZNF331, ZNF333, ZNF334, ZNF337, ZNF33A, ZNF33B, ZNF34, ZNF343, ZNF346, ZNF35, ZNF354A, ZNF354B, ZNF354C, ZNF365,
ZNF367, ZNF37A, ZNF37BP, ZNF382, ZNF385A, ZNF385B, ZNF385D, ZNF391, ZNF395, ZNF396, ZNF397, ZNF398, ZNF408, ZNF41, ZNF414, ZNF417, ZNF420, ZNF426, ZNF428, ZNF43, ZNF432, ZNF433, ZNF436-AS1, ZNF438, ZNF440,
ZNF442, ZNF444, ZNF445, ZNF446, ZNF45, ZNF451, ZNF454, ZNF460, ZNF461, ZNF468, ZNF470, ZNF471, ZNF473, ZNF473CR, ZNF474, ZNF48, ZNF480, ZNF483, ZNF484, ZNF486, ZNF487, ZNF488, ZNF490, ZNF491, ZNF492,
ZNF496, ZNF497, ZNF501, ZNF502, ZNF506, ZNF507, ZNF510, ZNF511, ZNF519, ZNF524, ZNF525, ZNF527, ZNF528, ZNF529, ZNF530, ZNF540, ZNF544, ZNF546, ZNF547, ZNF554, ZNF559-ZNF177, ZNF560, ZNF561, ZNF565, ZNF566,
ZNF568, ZNF57, ZNF571, ZNF572, ZNF573, ZNF576, ZNF577, ZNF578, ZNF579, ZNF582, ZNF584, ZNF585A, ZNF585B, ZNF586, ZNF594, ZNF597, ZNF599, ZNF600, ZNF605, ZNF607, ZNF611, ZNF613, ZNF614, ZNF615, ZNF618,
ZNF619, ZNF620, ZNF621, ZNF622, ZNF623, ZNF624, ZNF628, ZNF629, ZNF630, ZNF641, ZNF646, ZNF653, ZNF658, ZNF664, ZNF664-RFLNA, ZNF668, ZNF670, ZNF670-ZNF695, ZNF671, ZNF672, ZNF674, ZNF677, ZNF682, ZNF684, ZNF687,
ZNF689, ZNF691, ZNF697, ZNF7, ZNF70, ZNF700, ZNF701, ZNF702P, ZNF703, ZNF706, ZNF710, ZNF717, ZNF721, ZNF724, ZNF726, ZNF727, ZNF747, ZNF749, ZNF75A, ZNF75D, ZNF76, ZNF763, ZNF768, ZNF77, ZNF774,
ZNF775, ZNF778, ZNF780A, ZNF780B, ZNF781, ZNF782, ZNF783, ZNF784, ZNF785, ZNF786, ZNF789, ZNF79, ZNF790, ZNF791, ZNF793, ZNF8, ZNF800, ZNF804B, ZNF808, ZNF81, ZNF813, ZNF814, ZNF815P, ZNF816, ZNF816-ZNF321P,
ZNF823, ZNF829, ZNF830, ZNF833P, ZNF835, ZNF836, ZNF837, ZNF84, ZNF841, ZNF843, ZNF845, ZNF846, ZNF85, ZNF853, ZNF875, ZNF876P, ZNF879, ZNF883, ZNF890P, ZNF93, ZNF98, ZNF99, ZNG1A, ZNG1B, ZNG1C,
ZNG1E, ZNHIT1, ZNHIT3, ZNRF3, ZP3, ZPBP, ZRANB2, ZRANB3, ZRSR2, ZSCAN1, ZSCAN12, ZSCAN16, ZSCAN18, ZSCAN20, ZSCAN22, ZSCAN23, ZSCAN25, ZSCAN26, ZSCAN30, ZSCAN31, ZSCAN32, ZSWIM1, ZSWIM2, ZSWIM3, ZSWIM5,
ZSWIM6, ZWINT, ZXDA, ZXDB, ZYX, ZZEF1, ZZZ3
